Organism: Homo sapiens
Source: DIANA-TarBase v9

Targets supported by HITS-CLIP (17):
ARF3, DDX6, DST, ENSG00000260342, FH, LAPTM4A, MBNL1, MFHAS1, MORC3, NCOA2, PEX13, PGK1, RPS15A, SRSF1, UNC5D, VEGFA, WDR11

microRNA: hsa-miR-4766-3p
